negative regulation of protein K63-linked ubiquitination
Homo sapiens, Gene Ontology annotations

Any process that stops, prevents or reduces the frequency, rate or extent of protein K63-linked ubiquitination.

Identifier: GO:1900045
Synonyms: down regulation of protein K63-linked polyubiquitination; down-regulation of protein K63-linked polyubiquitination; downregulation of protein K63-linked polyubiquitination; inhibition of protein K63-linked polyubiquitination; negative regulation of protein K63-linked polyubiquitination
Parent terms: is a regulation of protein K63-linked ubiquitination; is a negative regulation of protein polyubiquitination
Regulates: negatively regulates protein K63-linked ubiquitination
Aspect: biological process
Evidence codes: IDA direct assay; IEA electronic annotation; IMP mutant phenotype; ISS sequence or structural similarity

Genes annotated directly (5):
- CEP63 (centrosomal protein 63): involved in, IDA PMID:35989368
- GPS2 (G protein pathway suppressor 2): involved in, ISS; IEA
- MIR138-1 (microRNA 138-1): involved in, IMP (has input TRAF2; has input RIPK1) PMID:23319823
- PARP10 (poly(ADP-ribose) polymerase family member 10): involved in, IMP (has input IKBKG) PMID:23575687
- PLAA (phospholipase A2 activating protein): involved in, ISS; IEA
